Organism: Rattus norvegicus
Source: miEAA, GO Annotations indirect mature

microRNAs (1):
- rno-miR-21-5p

microRNA set: positive regulation of B cell activation (GO:0050871)
